Organism: Rattus norvegicus
Source: Rat Genome Database disease ontology annotations
Evidence codes: ISO sequence orthology

Genes annotated directly (1):
- Snca (synuclein alpha): ISO from CTD PMID:23219665

Disease: Animal Lameness
A departure from the normal gait in animals.
Identifier: DOID:9000542
Synonyms: Animal gait disorder; Animal gait disorders; Animal lamenesses
Parent terms: is a Animal Diseases
